GSE1
Homo sapiens, Harmonizome dataset Pathway Commons Protein-Protein Interactions

Gse1 coiled-coil protein.  (NCBI Entrez Gene Database, 23199)

Study: GSE1
Link: http://www.ncbi.nlm.nih.gov/gene/23199
Set type: interacting protein
Association: protein-protein associations from low-throughput or high-throughput protein-protein interaction data
Measurement: association by data aggregation

Genes (119):
- ZBTB2 (zinc finger and BTB domain containing 2)
- CSNK2A1 (casein kinase 2 alpha 1)
- RERE (arginine-glutamic acid dipeptide repeats)
- PWWP2A (PWWP domain containing 2A)
- RB1 (RB transcriptional corepressor 1)
- ZMYM3 (zinc finger MYM-type containing 3)
- TNIK (TRAF2 and NCK interacting kinase)
- ACTL6A (actin like 6A)
- TCF3 (transcription factor 3)
- EHMT2 (euchromatic histone lysine methyltransferase 2)
- ING2 (inhibitor of growth family member 2)
- HDAC1 (histone deacetylase 1)
- ZNF827 (zinc finger protein 827)
- GTF2I (general transcription factor IIi)
- ZNF687 (zinc finger protein 687)
- CSNK2B (casein kinase 2 beta)
- ADH5 (alcohol dehydrogenase 5 (class III), chi polypeptide)
- PFDN5 (prefoldin subunit 5)
- WIZ (WIZ zinc finger)
- IPO5 (importin 5)
- CHD3 (chromodomain helicase DNA binding protein 3)
- GATAD2B (GATA zinc finger domain containing 2B)
- RBBP4 (RB binding protein 4, chromatin remodeling factor)
- IDH2 (isocitrate dehydrogenase (NADP(+)) 2)
- HDIP1 (HDAC and MIER1 interacting protein 1)
- NR2E1 (nuclear receptor subfamily 2 group E member 1)
- MIER2 (MIER family member 2)
- ZNF516 (zinc finger protein 516)
- HMG20B (high mobility group 20B)
- MBD3 (methyl-CpG binding domain protein 3)
- BEND3 (BEN domain containing 3)
- ELAVL1 (ELAV like RNA binding protein 1)
- ZNF217 (zinc finger protein 217)
- RBPMS (RNA binding protein, mRNA processing factor)
- DNTTIP1 (deoxynucleotidyltransferase terminal interacting protein 1)
- MBD2 (methyl-CpG binding domain protein 2)
- ING1 (inhibitor of growth family member 1)
- MIER1 (MIER1 transcriptional regulator)
- WDR5 (WD repeat domain 5)
- MTA3 (metastasis associated 1 family member 3)
- XRCC6 (X-ray repair cross complementing 6)
- KPNA1 (karyopherin subunit alpha 1)
- KDM1A (lysine demethylase 1A)
- TRERF1 (transcriptional regulating factor 1)
- TULP3 (TUB like protein 3)
- MIDEAS (mitotic deacetylase associated SANT domain protein)
- FUS (FUS DNA/RNA binding protein)
- CEP63 (centrosomal protein 63)
- CHD4 (chromodomain helicase DNA binding protein 4)
- BCL11A (BCL11 transcription factor A)
- SIN3B (SIN3 transcription regulator family member B)
- CDYL (chromodomain Y like)
- RCOR3 (REST corepressor 3)
- KDM5A (lysine demethylase 5A)
- CDK2AP2 (cyclin dependent kinase 2 associated protein 2)
- PHF12 (PHD finger protein 12)
- RBBP7 (RB binding protein 7, chromatin remodeling factor)
- MTA1 (metastasis associated 1)
- SAP30 (Sin3A associated protein 30)
- NUDT18 (nudix hydrolase 18)
- HTR4 (5-hydroxytryptamine receptor 4)
- KPNA3 (karyopherin subunit alpha 3)
- NARS1 (asparaginyl-tRNA synthetase 1)
- CDK2AP1 (cyclin dependent kinase 2 associated protein 1)
- EHMT1 (euchromatic histone lysine methyltransferase 1)
- KPNA4 (karyopherin subunit alpha 4)
- ACADM (acyl-CoA dehydrogenase medium chain)
- CTBP1 (C-terminal binding protein 1)
- HMG20A (high mobility group 20A)
- DNAJA1 (DnaJ heat shock protein family (Hsp40) member A1)
- SINHCAF (SIN3-HDAC complex associated factor)
- RCOR2 (REST corepressor 2)
- EMSY (EMSY transcriptional repressor, BRCA2 interacting)
- IKZF1 (IKAROS family zinc finger 1)
- BRMS1 (BRMS1 transcriptional repressor and anoikis regulator)
- SIN3A (SIN3 transcription regulator family member A)
- RREB1 (ras responsive element binding protein 1)
- BECN1 (beclin 1)
- EXOSC6 (exosome component 6)
- ZMYM2 (zinc finger MYM-type containing 2)
- APPL1 (adaptor protein, phosphotyrosine interacting with PH domain and leucine zipper 1)
- ZNF512B (zinc finger protein 512B)
- SNRNP70 (small nuclear ribonucleoprotein U1 subunit 70)
- MIER3 (MIER family member 3)
- TXNDC5 (thioredoxin domain containing 5)
- GATAD2A (GATA zinc finger domain containing 2A)
- RCOR1 (REST corepressor 1)
- VBP1 (VHL binding protein 1)
- GATAD1 (GATA zinc finger domain containing 1)
- ZMYND8 (zinc finger MYND-type containing 8)
- IKZF2 (IKAROS family zinc finger 2)
- SAP130 (Sin3A associated protein 130)
- SUDS3 (SIN3A corepressor complex component SDS3)
- ARID4B (AT-rich interaction domain 4B)
- HDAC2 (histone deacetylase 2)
- MTA2 (metastasis associated 1 family member 2)
- KPNA6 (karyopherin subunit alpha 6)
- TNRC18 (trinucleotide repeat containing 18)
- TRMT61A (tRNA methyltransferase 61A)
- DGCR6 (DiGeorge syndrome critical region gene 6)
- SAP30L (SAP30 like)
- BBX (BBX high mobility group box domain containing)
- ADNP (activity dependent neuroprotector homeobox)
- ZNF609 (zinc finger protein 609)
- SRRM2 (serine/arginine repetitive matrix 2)
- ZNF521 (zinc finger protein 521)
- PFDN6 (prefoldin subunit 6)
- ARID4A (AT-rich interaction domain 4A)
- PFDN2 (prefoldin subunit 2)
- ARID5B (AT-rich interaction domain 5B)
- PHF21A (PHD finger protein 21A)
- BRMS1L (BRMS1 like transcriptional repressor)
- RBM48 (RNA binding motif protein 48)
- BCL11B (BCL11 transcription factor B)
- ESD (esterase D)
- TBL1XR1 (TBL1X/Y related 1)
- ZNF592 (zinc finger protein 592)
- CDC5L (cell division cycle 5 like)
- UBC (ubiquitin C)
